Organism: Homo sapiens
Source: Harmonizome dataset GeneSigDB Published Gene Signatures
Set type: PubMedID
Association: gene-PubMedID associations by PubMedID of publication reporting gene signature
Measurement: association by data aggregation

Genes (66):
- A2M (alpha-2-macroglobulin)
- ACVR1 (activin A receptor type 1)
- ADGRE2 (adhesion G protein-coupled receptor E2)
- ARF5 (ARF GTPase 5)
- ATF3 (activating transcription factor 3)
- AVIL (advillin)
- BCL6B (BCL6B transcription repressor)
- BCL7B (BAF chromatin remodeling complex subunit BCL7B)
- BMP5 (bone morphogenetic protein 5)
- CCT6A (chaperonin containing TCP1 subunit 6A)
- CSF3R (colony stimulating factor 3 receptor)
- CYP2B6 (cytochrome P450 family 2 subfamily B member 6)
- CYP4F8 (cytochrome P450 family 4 subfamily F member 8)
- DIABLO (diablo IAP-binding mitochondrial protein)
- ECM2 (extracellular matrix protein 2)
- EREG (epiregulin)
- FOSL1 (FOS like 1, AP-1 transcription factor subunit)
- GADD45A (growth arrest and DNA damage inducible alpha)
- GADD45B (growth arrest and DNA damage inducible beta)
- GFI1 (growth factor independent 1 transcriptional repressor)
- HDAC4 (histone deacetylase 4)
- HEMGN (hemogen)
- HIRA (histone cell cycle regulator)
- HOXC11 (homeobox C11)
- IGFBP1 (insulin like growth factor binding protein 1)
- IL1RAP (interleukin 1 receptor accessory protein)
- IL2RB (interleukin 2 receptor subunit beta)
- INIP (INTS3 and NABP interacting protein)
- KIT (KIT proto-oncogene, receptor tyrosine kinase)
- MAFK (MAF bZIP transcription factor K)
- MED26 (mediator complex subunit 26)
- MRPS10 (mitochondrial ribosomal protein S10)
- MRPS15 (mitochondrial ribosomal protein S15)
- MSH4 (mutS homolog 4)
- NET1 (neuroepithelial cell transforming 1)
- NFKB2 (nuclear factor kappa B subunit 2)
- NOD1 (nucleotide binding oligomerization domain containing 1)
- PPP1R2 (protein phosphatase 1 regulatory inhibitor subunit 2)
- PSG5 (pregnancy specific beta-1-glycoprotein 5)
- PTEN (phosphatase and tensin homolog)
- PTPN3 (protein tyrosine phosphatase non-receptor type 3)
- PTPRZ1 (protein tyrosine phosphatase receptor type Z1)
- RASGRP1 (RAS guanyl releasing protein 1)
- RASSF1 (Ras association domain family member 1)
- RASSF2 (Ras association domain family member 2)
- RGS1 (regulator of G protein signaling 1)
- RND2 (Rho family GTPase 2)
- SARDH (sarcosine dehydrogenase)
- SCG2 (secretogranin II)
- SERPINE1 (serpin family E member 1)
- SLC68A1 (solute carrier family 68 member 1)
- SPARCL1 (SPARC like 1)
- STARD10 (StAR related lipid transfer domain containing 10)
- STK11 (serine/threonine kinase 11)
- STK17B (serine/threonine kinase 17b)
- TESMIN (testis expressed metallothionein like protein)
- TGFA (transforming growth factor alpha)
- TIAL1 (TIA1 cytotoxic granule associated RNA binding protein like 1)
- TNFAIP3 (TNF alpha induced protein 3)
- TNFSF10 (TNF superfamily member 10)
- TNFSF4 (TNF superfamily member 4)
- USP19 (ubiquitin specific peptidase 19)
- WNT2 (Wnt family member 2)
- WNT5A (Wnt family member 5A)
- ZBTB25 (zinc finger and BTB domain containing 25)
- ZHX1 (zinc fingers and homeoboxes 1)

Set: 12649203-Table1a
Study: PMID:12649203
Link: http://genesigdb.org/genesigdb/signaturedetail.jsp?signatureId=12649203-Table1a
